# Juvenile open angle

Organism: Homo sapiens
Source: DisGeNET, all sources
Class: Disease or Syndrome

Score 0.1 to 0.3 (1):
- MYOC (myocilin)

Score below 0.1, mostly text-mined (6):
CYP1B1, GSTM1, GSTT1, LTBP2, OPTN, HPGDS

UMLS: C4068743
